PLCL2
Homo sapiens, miEAA, NPInter mature

microRNAs (38):
hsa-miR-515-3p, hsa-miR-1247-5p, hsa-miR-1299, hsa-miR-514b-3p, hsa-miR-25-3p, hsa-miR-135b-3p, hsa-miR-363-3p, hsa-miR-2115-3p, hsa-miR-22-3p, hsa-miR-542-3p, hsa-miR-4279, hsa-miR-367-3p, hsa-miR-629-3p, hsa-miR-27b-3p, hsa-miR-920, hsa-miR-3128, hsa-miR-519e-3p, hsa-miR-3157-5p, hsa-miR-323b-3p, hsa-miR-92a-1-5p, hsa-miR-149-3p, hsa-miR-24-2-5p, hsa-miR-92b-3p, hsa-miR-514a-3p, hsa-miR-660-5p,
hsa-miR-383-5p, hsa-miR-455-3p, hsa-miR-4300, hsa-miR-32-3p, hsa-miR-628-3p, hsa-miR-450b-3p, hsa-miR-135a-5p, hsa-miR-142-3p, hsa-miR-4304, hsa-miR-130b-3p, hsa-miR-1912-3p, hsa-miR-200a-3p, hsa-miR-4270
